ribosome
Danio rerio, Gene Ontology annotations

An intracellular organelle, about 200 A in diameter, consisting of RNA and protein. It is the site of protein biosynthesis resulting from translation of messenger RNA (mRNA). It consists of two subunits, one large and one small, each containing only protein and RNA. Both the ribosome and its subunits are characterized by their sedimentation coefficients, expressed in Svedberg units (symbol: S). Hence, the prokaryotic ribosome (70S) comprises a large (50S) subunit and a small (30S) subunit, while the eukaryotic ribosome (80S) comprises a large (60S) subunit and a small (40S) subunit. Two sites on the ribosomal large subunit are involved in translation, namely the aminoacyl site (A site) and peptidyl site (P site). Ribosomes from prokaryotes, eukaryotes, mitochondria, and chloroplasts have characteristically distinct ribosomal proteins.

Identifier: GO:0005840
Parent terms: is a intracellular membraneless organelle
Child terms with annotated genes: organellar ribosome (34); cytosolic ribosome (27); ribosomal subunit (58)
Aspect: cellular component
Evidence codes: IBA biological aspect of ancestor; IEA electronic annotation; ISS sequence or structural similarity

Genes annotated directly (5):
- rps28 (ribosomal protein S28): located in, IEA | part of, ISS
- mrps12 (mitochondrial ribosomal protein S12): is active in, IBA | located in, IEA
- hspa14 (heat shock protein family A (Hsp70) member 14): colocalizes with, ISS; IBA
- mrps7 (mitochondrial ribosomal protein S7): is active in, IBA
- mrpl4 (mitochondrial ribosomal protein L4): is active in, IBA | located in, IEA

Genes annotated directly: located in, IEA (40):
mrps10, rps18, rpl36a, rps7, mrpl16, mrps23, rpl10, mrps18a, rpl23, rpsa, rps8a, mrps15, rpl8, mrpl47, rps11b, mrps21, faub, gdpd4b, rps4x, rps15a, rps21, mrpl23, mrpl36, rpl18a, mrpl12,
rpl36, rpl19, mrpl33, mrpl14, mrpl24, mrpl2, mrpl37, rpl13, rps3a, rpl27, mrpl49, mrpl34, rpl35, rpl34, mrpl3

Further genes annotated to more specific terms (24):
mrpl52, rps25, mrps31, mrpl54, mrps26, rplp0, pelo, mrpl1, mrpl10, mrps34, mrpl51, mrpl55, rpl24, mrpl15, mrps24, mrpl57, rpl10a, mrpl42, isg15, ubc, mrpl32, mrpl41, mrps35, mrpl44
